HNF1B (HNF1 homeobox B)
Homo sapiens, TransmiR v3, literature

Activated microRNAs (1):
- hsa-mir-200b: HT29;SW620, ChIP, Luciferase reporter assay; PMID 32495507
